# radial spoke assembly (GO:0062177)

Organism: Mus musculus
Source: miEAA, GO Annotations indirect mature

microRNAs (6):
mmu-miR-466k mmu-miR-466i-5p mmu-miR-466l-5p mmu-miR-686 mmu-miR-452-5p mmu-miR-466d-5p
